Compound: DL-Valine
Species: Homo sapiens
Database: DSigDB
Evidence: text mining of abstracts

Genes named with it (53):
- AAA1 (aortic aneurysm, familial abdominal 1): PMID 22189890, 21038045, 22145465, 23198915, 24249529
- AKR1B1 (aldo-keto reductase family 1 member B): PMID 21537892, 21185307, 22954227, 23279585, 24055831, 22342368
- ALB (albumin): PMID 22319611, 22563186, 23168849, 23168849, 24321570, 21563202
- APRT (adenine phosphoribosyltransferase): PMID 21304254, 22988602, 23201843, 22160257, 20884265, 20139187
- ARID4B (AT-rich interaction domain 4B): PMID 19844702, 21538464, 21169225, 20497381, 24008908, 22226341
- ATP1B1 (ATPase Na+/K+ transporting subunit beta 1): PMID 24769697, 21949065, 24305879, 22328677, 24428437
- ATP8A2 (ATPase phospholipid transporting 8A2): PMID 21404266, 23840412, 24108764, 21454598, 21500804, 23292549
- AURKB (aurora kinase B): PMID 21126544, 22273851, 24516402, 23201843, 20935141, 20564403
- BBS9 (Bardet-Biedl syndrome 9): PMID 21435647, 20657485, 22393741, 22036086, 23480374, 23306451
- BCAT1 (branched chain amino acid transaminase 1): PMID 22199237, 22226341, 23000002, 25050624, 22556357, 24463277
- BDNF-AS (BDNF antisense RNA): PMID 21727254, 23165919, 23850432, 20169377, 22521161, 22699449
- CDT1 (chromatin licensing and DNA replication factor 1): PMID 24288265, 24288265, 24305879, 24305879, 24305879, 24105845
- CFB (complement factor B): PMID 23750975, 24140290, 24699330, 23512955, 19671710
- COG3 (component of oligomeric golgi complex 3): PMID 24619974, 24535907, 22537109, 22083257, 24489163, 22563563
- COMT (catechol-O-methyltransferase): PMID 23618651, 23398761, 20038544, 22963606, 23966969, 19946713
- CSN2 (casein beta): PMID 22430354, 20579183, 22349571, 22457392, 21114232, 22256679
- CYP2C8 (cytochrome P450 family 2 subfamily C member 8): PMID 21184751, 24453031, 24453031, 22273851, 22273851, 23821647
- DECR1 (2,4-dienoyl-CoA reductase 1): PMID 21784914, 20014412, 20056262, 22138982, 23130549, 23809758
- EGFR (epidermal growth factor receptor): PMID 20610754, 20180588, 22448344, 22773041, 22934887, 24908064
- EIF4A1 (eukaryotic translation initiation factor 4A1): PMID 21913890, 20534881, 20534881, 20935141, 20935141
- EIF4EBP1 (eukaryotic translation initiation factor 4E binding protein 1): PMID 21913890, 23300778, 20534881, 19882215, 22457392, 23929734
- ERBB2 (erb-b2 receptor tyrosine kinase 2): PMID 23722284, 21474413, 23379433, 22543616, 22934887, 22059994
- F9 (coagulation factor IX): PMID 20201958, 24130791, 20564403, 21316765, 23204851, 22864553
- GCG (glucagon): PMID 22260861, 19695292, 24908064, 22647249, 22647249
- GGT2P (gamma-glutamyltransferase 2, pseudogene): PMID 23028489, 22848705, 20654103, 24908064, 24065197
- GINS1 (GINS complex subunit 1): PMID 23537958, 22238549, 19721454, 19721454, 19721454
- HACL2 (2-hydroxyacyl-CoA lyase 2): PMID 21224018, 23512804, 22198286, 23523771, 22443469
- HBB (hemoglobin subunit beta): PMID 23467017, 23729573, 21517749, 24467927, 20364061, 20619252
- HRAS (HRas proto-oncogene, GTPase): PMID 20304488, 24138715, 24138715, 21190184, 22006429
- HTT (huntingtin): PMID 21575337, 23880378, 23880378, 25045267, 25045267, 20697744
- IL6 (interleukin 6): PMID 23324083, 24047819, 23204851, 20980517, 22688013
- INS (insulin): PMID 20934997, 19876920, 20718873, 23590408, 22081312, 21636301
- JAK2 (Janus kinase 2): PMID 20434300, 21243496, 23537216, 23537216, 20013324, 20587663
- LEP (leptin): PMID 19821225, 24075903, 22414774, 20076942, 21735104
- LNPEP (leucyl and cystinyl aminopeptidase): PMID 23758815, 20201958, 20215005, 20628006, 20935089, 22543616
- MTG1 (mitochondrial ribosome associated GTPase 1): PMID 20935095, 20890092, 21856856, 24648513, 24163341, 19858196
- MTOR (mechanistic target of rapamycin kinase): PMID 20019084, 23077184, 24648513, 19882215, 21527668, 20935141
- NDUFA5 (NADH:ubiquinone oxidoreductase subunit A5): PMID 21784914, 22138982, 23980528, 24688665, 24251114, 23241971
- NPHS1 (NPHS1 adhesion molecule, nephrin): PMID 20496857, 20025220, 22260861, 23594165, 20579181, 25011961
- PHETA1 (PH domain containing endocytic trafficking adaptor 1): PMID 23769875, 20387014, 22972595, 20215005, 20013324, 23480374
- POLD3 (DNA polymerase delta 3, accessory subunit): PMID 20685367, 23087757, 19883694, 19883694, 24452008, 24452008
- PRDX2 (peroxiredoxin 2): PMID 21058033, 22744790, 22744790, 20610667, 19927125, 22505361
- PRSS3 (serine protease 3): PMID 20215005, 23480374, 22864553, 22334394, 22417420
- SERPINA1 (serpin family A member 1): PMID 23456768, 21711092, 21559761, 20843134, 22300440, 19608585
- SLC15A1 (solute carrier family 15 member 1): PMID 22233275, 23264448, 23264448, 19957998, 20929265, 20929265
- SLC43A2 (solute carrier family 43 member 2): PMID 23827520, 24130931, 22233275, 22233275, 24151179, 23287559
- SLC7A1 (solute carrier family 7 member 1): PMID 23408397, 23249140, 21380499, 22202874, 20813403, 23071946
- TACR2 (tachykinin receptor 2): PMID 22979851, 20038544, 24597855, 23053913, 24225542, 24225542
- TAS2R62P (taste 2 receptor member 62, pseudogene): PMID 23872270, 21422519, 21601571, 21601571, 22016384, 22016384
- TNF (tumor necrosis factor): PMID 24041624, 20111721, 20015014, 23204851, 20980517
- TP53 (tumor protein p53): PMID 20842623, 24100332, 24100332, 21073496, 21438026, 21438026
- TTR (transthyretin): PMID 22083004, 20979939, 20979939, 24030829, 22537653, 20951486
- YWHAG (tyrosine 3-monooxygenase/tryptophan 5-monooxygenase activation protein gamma): PMID 24078041, 22016658, 22180010, 22180010, 22180010
